# myostatin-related muscle hypertrophy

Organism: Homo sapiens
Source: Rat Genome Database disease ontology annotations
Evidence codes: EXP inferred from experiment; IAGP association of genotype and phenotype; ISS sequence or structural similarity

A muscle tissue disease characterized by increased muscle bulk and strength that has material basis in homozygous mutation in the MSTN gene on chromosome 2q32.2.

Genes annotated directly (1):
- MSTN (myostatin): EXP from CTD PMID:15215484; IAGP from OMIM; ISS from MouseDO

Identifier: DOID:0111072
Synonyms: MSLHP; MSTN-RELATED CONDITION; muscle hypertrophy syndrome
Parent terms: is a muscle tissue disease; is a Hypertrophy
